Organism: Homo sapiens
Source: miEAA, miRWalk GO mature

microRNAs (56):
hsa-miR-101-3p, hsa-miR-105-5p, hsa-miR-106a-5p, hsa-miR-106b-5p, hsa-miR-107, hsa-miR-124-3p, hsa-miR-1256, hsa-miR-125a-5p, hsa-miR-126-3p, hsa-miR-133a-3p, hsa-miR-134-5p, hsa-miR-140-5p, hsa-miR-145-5p, hsa-miR-146a-5p, hsa-miR-147a, hsa-miR-150-5p, hsa-miR-155-5p, hsa-miR-15a-5p, hsa-miR-15b-5p, hsa-miR-16-5p, hsa-miR-17-3p, hsa-miR-17-5p, hsa-miR-195-5p, hsa-miR-19a-3p, hsa-miR-19b-3p,
hsa-miR-200b-3p, hsa-miR-200c-3p, hsa-miR-205-5p, hsa-miR-20a-5p, hsa-miR-20b-5p, hsa-miR-21-5p, hsa-miR-221-3p, hsa-miR-222-3p, hsa-miR-26b-5p, hsa-miR-29b-3p, hsa-miR-29c-3p, hsa-miR-302d-3p, hsa-miR-31-5p, hsa-miR-330-3p, hsa-miR-335-5p, hsa-miR-34a-5p, hsa-miR-34b-3p, hsa-miR-34b-5p, hsa-miR-361-5p, hsa-miR-372-3p, hsa-miR-373-3p, hsa-miR-378a-3p, hsa-miR-383-5p, hsa-miR-424-5p, hsa-miR-503-5p,
hsa-miR-504-5p, hsa-miR-520g-3p, hsa-miR-520h, hsa-miR-7-5p, hsa-miR-9-5p, hsa-miR-93-5p

microRNA set: GO0002687 positive regulation of leukocyte migration
